microRNA family: miR-615-3p
Species: Mus musculus
Database: TargetScan Mouse
Method: predicted from conserved seed matches in 3' UTRs; 8mer sites are usually the strongest, then 7mer-m8 and 7mer-A1

Predicted targets whose best site is 7mer-m8 (6):
- 9130213A22Rik (RIKEN cDNA 9130213A22 gene)
- Foxp3 (forkhead box P3)
- Mapt (microtubule-associated protein tau)
- Pacsin1 (protein kinase C and casein kinase substrate in neurons 1)
- Ppfia4 (protein tyrosine phosphatase, receptor type, f polypeptide (PTPRF), interacting protein (liprin), alpha 4)
- Shank3 (SH3 and multiple ankyrin repeat domains 3)

Predicted targets whose best site is 8mer (4):
Mef2a, Lrrc73, Lcor, Txnrd3
